Organism: Homo sapiens
Source: miEAA, NPInter mature

microRNAs (4):
- hsa-miR-96-5p
- hsa-miR-182-3p
- hsa-miR-452-3p
- hsa-miR-1271-3p

microRNA set: NMRK1
